GO term: dihydroneopterin aldolase activity
Species: Schizosaccharomyces pombe
Database: Gene Ontology annotations
Description: Catalysis of the reaction: 2-amino-4-hydroxy-6-(D-erythro-1,2,3-trihydroxypropyl)-7,8-dihydropteridine = 2-amino-4-hydroxy-6-hydroxymethyl-7,8-dihydropteridine + glycolaldehyde.
Identifier: GO:0004150
Parent terms: is a aldehyde-lyase activity
Aspect: molecular function
Evidence codes: IEA electronic annotation; ISS sequence or structural similarity

Genes annotated directly (1):
- fol1 (dihydropteroate synthase): enables, IEA; ISS
